Organism: Homo sapiens
Source: miEAA, NPInter mature

microRNAs (80):
- hsa-miR-4295
- hsa-miR-338-3p
- hsa-miR-3194-5p
- hsa-miR-652-3p
- hsa-miR-224-5p
- hsa-miR-373-3p
- hsa-miR-218-1-3p
- hsa-miR-664a-3p
- hsa-miR-888-3p
- hsa-miR-655-3p
- hsa-miR-4326
- hsa-miR-1914-3p
- hsa-miR-454-3p
- hsa-miR-551b-3p
- hsa-miR-590-3p
- hsa-miR-410-3p
- hsa-miR-607
- hsa-miR-26a-2-3p
- hsa-miR-19a-3p
- hsa-miR-624-3p
- hsa-miR-371a-3p
- hsa-miR-3136-5p
- hsa-miR-302f
- hsa-miR-16-2-3p
- hsa-miR-659-3p
- hsa-miR-519b-3p
- hsa-miR-195-3p
- hsa-miR-587
- hsa-miR-616-3p
- hsa-miR-544a
- hsa-miR-562
- hsa-miR-126-3p
- hsa-miR-4271
- hsa-miR-323b-3p
- hsa-miR-3119
- hsa-miR-139-3p
- hsa-miR-302c-3p
- hsa-miR-512-3p
- hsa-miR-130a-3p
- hsa-miR-3142
- hsa-miR-519c-3p
- hsa-miR-582-3p
- hsa-miR-487a-3p
- hsa-miR-3065-3p
- hsa-miR-885-3p
- hsa-miR-33b-3p
- hsa-miR-3161
- hsa-miR-182-3p
- hsa-miR-944
- hsa-miR-301b-3p
- hsa-miR-30e-3p
- hsa-miR-155-3p
- hsa-miR-3163
- hsa-miR-586
- hsa-miR-654-3p
- hsa-miR-2110
- hsa-miR-519a-3p
- hsa-miR-548c-3p
- hsa-miR-130b-3p
- hsa-miR-1290
- hsa-miR-448
- hsa-miR-301a-3p
- hsa-miR-188-3p
- hsa-miR-106a-3p
- hsa-miR-367-3p
- hsa-miR-3125
- hsa-miR-2115-3p
- hsa-miR-19b-1-5p
- hsa-miR-630
- hsa-miR-592
- hsa-miR-499a-3p
- hsa-miR-485-3p
- hsa-miR-154-3p
- hsa-miR-568
- hsa-miR-33a-3p
- hsa-miR-144-3p
- hsa-miR-3666
- hsa-miR-96-3p
- hsa-miR-186-3p
- hsa-miR-656-3p

microRNA set: PRKAA1
